MP:0008271 abnormal bone ossification
Mus musculus, Enrichr library MGI Mammalian Phenotype 2017

Set type: genes associated with a phenotype

Genes (81):
- Atf4 (activating transcription factor 4)
- Bgn (biglycan)
- Bmp5 (bone morphogenetic protein 5)
- Casp3 (caspase 3)
- Ccn2 (cellular communication network factor 2)
- Cdkn1c (cyclin dependent kinase inhibitor 1C)
- Clcn7 (chloride channel, voltage-sensitive 7)
- Cnmd (chondromodulin)
- Col2a1 (collagen, type II, alpha 1)
- Csf1r (colony stimulating factor 1 receptor)
- Cthrc1 (collagen triple helix repeat containing 1)
- Cyp24a1 (cytochrome P450, family 24, subfamily a, polypeptide 1)
- Dll3 (delta like canonical Notch ligand 3)
- Dlx5 (distal-less homeobox 5)
- Dnm3os (dynamin 3, opposite strand)
- Ebf1 (early B cell factor 1)
- Ednrb (endothelin receptor type B)
- Esr2 (estrogen receptor 2 (beta))
- Ext2 (exostosin glycosyltransferase 2)
- Fgfr2 (fibroblast growth factor receptor 2)
- Fgfr3 (fibroblast growth factor receptor 3)
- Fig4 (FIG4 phosphoinositide 5-phosphatase)
- Flnb (filamin, beta)
- Foxc1 (forkhead box C1)
- Fzd9 (frizzled class receptor 9)
- Gcm2 (glial cells missing homolog 2)
- Ghr (growth hormone receptor)
- Hdac4 (histone deacetylase 4)
- Hoxd13 (homeobox D13)
- Hspg2 (perlecan (heparan sulfate proteoglycan 2))
- Igf2r (insulin-like growth factor 2 receptor)
- Ihh (Indian hedgehog)
- Itgb1bp1 (integrin beta 1 binding protein 1)
- Kl (klotho)
- Klf10 (Kruppel-like transcription factor 10)
- Lrp5 (low density lipoprotein receptor-related protein 5)
- Mmp14 (matrix metallopeptidase 14 (membrane-inserted))
- Msx2 (msh homeobox 2)
- Nabp2 (nucleic acid binding protein 2)
- Nkx3-2 (NK3 homeobox 2)
- Papss2 (3'-phosphoadenosine 5'-phosphosulfate synthase 2)
- Pgr (progesterone receptor)
- Plagl1 (pleiomorphic adenoma gene-like 1)
- Ccn3 (cellular communication network factor 3)
- Postn (periostin, osteoblast specific factor)
- Ppard (peroxisome proliferator activator receptor delta)
- Pparg (peroxisome proliferator activated receptor gamma)
- Prkcd (protein kinase C, delta)
- Prkg2 (protein kinase, cGMP-dependent, type II)
- Prlr (prolactin receptor)
- Psen1 (presenilin 1)
- Pthlh (parathyroid hormone-like peptide)
- Rps6ka3 (ribosomal protein S6 kinase A3)
- Rps7 (ribosomal protein S7)
- Rspo2 (R-spondin 2)
- Runx2 (runt related transcription factor 2)
- Satb2 (special AT-rich sequence binding protein 2)
- Sbno2 (strawberry notch 2)
- Scube2 (signal peptide, CUB domain, EGF-like 2)
- Scube3 (signal peptide, CUB domain, EGF-like 3)
- Sfrp4 (secreted frizzled-related protein 4)
- Sh3bp2 (SH3-domain binding protein 2)
- Smpd3 (sphingomyelin phosphodiesterase 3, neutral)
- Sost (sclerostin)
- Sostdc1 (sclerostin domain containing 1)
- Sox11 (SRY (sex determining region Y)-box 11)
- Sqstm1 (sequestosome 1)
- T (brachyury, T-box transcription factor T)
- Tacc3 (transforming, acidic coiled-coil containing protein 3)
- Tcirg1 (T cell, immune regulator 1, ATPase, H+ transporting, lysosomal V0 protein A3)
- Terc (telomerase RNA component)
- Tgfb1 (transforming growth factor, beta 1)
- THUMPD3-AS1
- Tmem64 (transmembrane protein 64)
- Tob1 (transducer of ErbB-2.1)
- Trps1 (transcriptional repressor GATA binding 1)
- Twist1 (twist basic helix-loop-helix transcription factor 1)
- Tyrobp (TYRO protein tyrosine kinase binding protein)
- Vdr (vitamin D (1,25-dihydroxyvitamin D3) receptor)
- Wnt3a (WNT family member 3A)
- Wwtr1 (WW domain containing transcription regulator 1)
